# box C/D sno(s)RNA binding

Organism: Canis lupus familiaris
Source: Gene Ontology annotations
Aspect: molecular function
Evidence codes: IEA electronic annotation

Binding to a box C/D small nucleolar RNA.

Genes annotated directly (2):
- LOC119877638 (NHP2-like protein 1): enables, IEA
- LOC609886 (NHP2-like protein 1): enables, IEA

Identifier: GO:0034512
Parent terms: is a snoRNA binding
